iModulon: SG_2 iModulon
Species: Methylotuvimicrobium buryatense 5GB1
Database: iModulonDB, dataset modulome
Category: Uncharacterized
Method: independent component analysis of an RNA expression compendium
Expression variance explained: 0.65%

Member genes:
- EQU24_RS17330: (2Fe-2S) ferredoxin domain-containing protein [Energy production and conversion]
